Organism: Homo sapiens
Source: singleCellBase
Tissue: Thymus

Markers, PMID 32079746 (20):
CCL3 CMC1 CTSW FCER1G GNLY GZMB GZMH HOPX IFITM2 IL2RB KLRB1 KLRC1 KLRD1 KLRF1 MATK NKG7 PRF1 TYROBP XCL1 XCL2

Cell type: Natural killer (NK) cells, Thymus
Papers: A cell atlas of Human thymic development defines T cell repertoire formation
